Organism: Homo sapiens
Source: DisGeNET, all sources
Class: Disease or Syndrome

Score below 0.1, mostly text-mined (80):
- CSF2 (colony stimulating factor 2)
- LAMC2 (laminin subunit gamma 2)
- SULT2A1 (sulfotransferase family 2A member 1)
- ZAP70 (zeta chain of T cell receptor associated protein kinase 70)
- ANC (Anal canal carcinoma)
- CRISP1 (cysteine rich secretory protein 1)
- RERE (arginine-glutamic acid dipeptide repeats)
- EXTL3 (exostosin like glycosyltransferase 3)
- CXCL8 (C-X-C motif chemokine ligand 8)
- MANF (mesencephalic astrocyte derived neurotrophic factor)
- ARFRP1 (ARF related protein 1)
- DDX41 (DEAD-box helicase 41)
- AKR1B10 (aldo-keto reductase family 1 member B10)
- AGRP (agouti related neuropeptide)
- AHR (aryl hydrocarbon receptor)
- APOC3 (apolipoprotein C3)
- APOH (apolipoprotein H)
- CD40LG (CD40 ligand)
- CCR5 (C-C motif chemokine receptor 5)
- COL17A1 (collagen type XVII alpha 1 chain)
- CRP (C-reactive protein)
- CRX (cone-rod homeobox)
- ACE (angiotensin I converting enzyme)
- DYNC1H1 (dynein cytoplasmic 1 heavy chain 1)
- DSPP (dentin sialophosphoprotein)
- F2 (coagulation factor II, thrombin)
- FEB1 (febrile convulsions 1)
- ACKR1 (atypical chemokine receptor 1 (Duffy blood group))
- GEM (GTP binding protein overexpressed in skeletal muscle)
- GYPC (glycophorin C (Gerbich blood group))
- HLA-A (major histocompatibility complex, class I, A)
- HLA-C (major histocompatibility complex, class I, C)
- HLA-DRB1 (major histocompatibility complex, class II, DR beta 1)
- IFNA1 (interferon alpha 1)
- IFNA13 (interferon alpha 13)
- IL10 (interleukin 10)
- IL17A (interleukin 17A)
- CXCL10 (C-X-C motif chemokine ligand 10)
- ITIH4 (inter-alpha-trypsin inhibitor heavy chain 4)
- KIR2DL3 (killer cell immunoglobulin like receptor, two Ig domains and long cytoplasmic tail 3)
- KIR2DS1 (killer cell immunoglobulin like receptor, two Ig domains and short cytoplasmic tail 1)
- KIR2DS4 (killer cell immunoglobulin like receptor, two Ig domains and short cytoplasmic tail 4 (gene/pseudogene))
- KIR2DS5 (killer cell immunoglobulin like receptor, two Ig domains and short cytoplasmic tail 5)
- KIR3DL1 (killer cell immunoglobulin like receptor, three Ig domains and long cytoplasmic tail 1)
- KIR3DL2 (killer cell immunoglobulin like receptor, three Ig domains and long cytoplasmic tail 2)
- KIR3DS1 (killer cell immunoglobulin like receptor, three Ig domains and short cytoplasmic tail 1)
- LRP1 (LDL receptor related protein 1)
- PLAT (plasminogen activator, tissue type)
- PLG (plasminogen)
- PMAIP1 (phorbol-12-myristate-13-acetate-induced protein 1)
- POLA1 (DNA polymerase alpha 1, catalytic subunit)
- POMC (proopiomelanocortin)
- POR (cytochrome p450 oxidoreductase)
- RARRES2 (retinoic acid receptor responder 2)
- RPGR (retinitis pigmentosa GTPase regulator)
- SAFB (scaffold attachment factor B)
- SARS1 (seryl-tRNA synthetase 1)
- CCL2 (C-C motif chemokine ligand 2)
- SSB (small RNA binding exonuclease protection factor La)
- TLR1 (toll like receptor 1)
- TLR2 (toll like receptor 2)
- TPR (translocated promoter region, nuclear basket protein)
- RNF112 (ring finger protein 112)
- NR4A3 (nuclear receptor subfamily 4 group A member 3)
- ARTN (artemin)
- MTA2 (metastasis associated 1 family member 2)
- TLR6 (toll like receptor 6)
- PDPN (podoplanin)
- DCTN3 (dynactin subunit 3)
- CHP1 (calcineurin like EF-hand protein 1)
- PHB2 (prohibitin 2)
- ASF1A (anti-silencing function 1A histone chaperone)
- EHD3 (EH domain containing 3)
- SARS2 (seryl-tRNA synthetase 2, mitochondrial)
- NCOA5 (nuclear receptor coactivator 5)
- ABCG4 (ATP binding cassette subfamily G member 4)
- ARSI (arylsulfatase family member I)
- MIR216A (microRNA 216a)
- MIR570 (microRNA 570)
- MIR590 (microRNA 590)

Disease: Syphilis
UMLS: C0039128
